GO term: thiamine metabolic process
Species: Nakaseomyces glabratus CBS 138
Database: Gene Ontology annotations
Description: The chemical reactions and pathways involving thiamine (vitamin B1), a water soluble vitamin present in fresh vegetables and meats, especially liver.
Identifier: GO:0006772
Synonyms: thiamin metabolic process; thiamin metabolism; thiamine metabolism; vitamin B1 metabolic process; vitamin B1 metabolism
Parent terms: is a primary alcohol metabolic process; is a thiamine-containing compound metabolic process
Child terms with annotated genes: thiamine biosynthetic process (3)
Aspect: biological process
Evidence codes: IEA electronic annotation; IMP mutant phenotype

Genes annotated directly (4):
- CAGL0M00242g: acts upstream of or within, IEA
- CAGL0C05071g: acts upstream of or within, IEA
- CAGL0I07117g: acts upstream of or within, IEA
- PMU3 (phosphoglycerate mutase family protein): acts upstream of or within, IMP PMID:29748198

Further genes annotated to more specific terms (2):
- CAGL0M01166g
- THI6 (bifunctional hydroxyethylthiazole kinase/thiamine-phosphate diphosphorylase)
